GO Biological Process GeneRIF
Organism: Drosophila melanogaster
Source: FlyEnrichr
Each entry lists genes linked to the term through PubMed papers that mention both.

usp, Ptp61F, Cbl, foxo, Akt, InR, mTor (negative regulation of insulin receptor signaling pathway (GO:0046627))
p53, numb, CycE, brat, 3771799, 3772493, ago, InR (negative regulation of juvenile hormone biosynthetic process (GO:0045968))
Lsd-2, CrebB, Akh, Akt, wdb (negative regulation of lipid storage (GO:0010888))
mei-41, wac, tefu, polo (negative regulation of meiotic nuclear division (GO:0045835))
N, Mer, ed, Shal, lap, slpr (negative regulation of membrane potential (GO:0045837))
N, tsg, sog, dpp, kuz, Mmp2, Mmp1, tld (negative regulation of metalloendopeptidase activity (GO:1904684))
sesB, Drp1, Opa1, Lis-1, DCP1, park, Nmnat, Pink1 (negative regulation of mitochondrial fusion (GO:0010637))
CoRest, vtd, Khc, wac, pav, polo, Pten, san (negative regulation of mitotic nuclear division (GO:0045839))
192347, Pink1, Drp1, Opa1, hpo, park, BEAF-32 (negative regulation of neuron apoptotic process (GO:0043524))
PGRP-LE, pirk, PGRP-LA, PGRP-LF, PGRP-LC (negative regulation of peptidoglycan recognition protein signaling pathway (GO:0061060))
tay, CG3632, kay, Mkp3, puc, Sara, raw, dpp (negative regulation of phosphoprotein phosphatase activity (GO:0032515))
B-H2, B-H1, dpp, hpo, BEAF-32 (negative regulation of photoreceptor cell differentiation (GO:0046533))
puff, Myc, kis, Rel, bsk, Tak1 (negative regulation of proteasomal protein catabolic process (GO:1901799))
CG3632, par-6, dpp, mts, aPKC (negative regulation of protein dephosphorylation (GO:0035308))
fu, Su(fu), Apc2, ci, tim (negative regulation of protein export from nucleus (GO:0046826))
fu, Su(fu), Apc2, ci, tim (negative regulation of protein import into nucleus (GO:0042308))
DJ-1alpha, Akt, mTor, Pten (negative regulation of protein kinase B signaling (GO:0051898))
l(2)gl, hook, IKKepsilon, Myo61F, neur, Rab11, Apc2, tmod (negative regulation of protein localization to plasma membrane (GO:1903077))
CkIIbeta, smo, dpp, how, hh, ci, Sara, CkIIalpha (negative regulation of protein serine/threonine kinase activity (GO:0071901))
CoRest, et, dap, PGRP-LC, Skp2, Tnks, N (negative regulation of proteolysis (GO:0045861))
Traf6, Atg9, Sesn, Hsp26, mTor (negative regulation of reactive oxygen species metabolic process (GO:2000378))
Mer, Pvr, Osi21, Egfr, lap, Rab11 (negative regulation of receptor recycling (GO:0001920))
dome, Pkn, klu, mirr, Ubx, Dad, cic, dpp (negative regulation of reproductive process (GO:2000242))
CkIIbeta, smo, Hrs, ci, CkIIalpha, hh (negative regulation of smoothened signaling pathway (GO:0045879))
N, Cf2, Act42A, Act88F, heph (negative regulation of striated muscle tissue development (GO:0045843))
hiw, hang, wg, Mob2, Notum, myo (negative regulation of synaptic growth at neuromuscular junction (GO:0045886))
hiw, hang, Frq1, Frq2, CenG1A, Shal, Srpk79D, myo (negative regulation of synaptic transmission (GO:0050805))
egr, BEAF-32, Dcr-2, AGO2, Trl, Nelf-E, brm (negative regulation of transcription elongation from RNA polymerase II promoter (GO:0034244))
hiw, dpp, Tak1, myo, Sara (negative regulation of transforming growth factor beta receptor signaling pathway (GO:0030512))
Lsd-2, CYLD, Sesn, Sod1, mTor (negative regulation of triglyceride biosynthetic process (GO:0010868))
Lsd-2, CYLD, Sesn, Sod1, mTor (negative regulation of triglyceride catabolic process (GO:0010897))
sdk, oc, stan, Rx, ktub, gogo, pros, tll (neural retina development (GO:0003407))
CycE, Ggamma1, Kr, barc, hb (neuroblast fate determination (GO:0007400))
N, pon, l(2)gl, numb, Pten, Abl, aPKC (neurogenesis (GO:0022008))
G9a, trr, Arc1, Obp69a, Yif1, spen (neuron remodeling (GO:0016322))
192347, shakB, Syb, Ank2, Shal, slo, cpx (neuronal action potential (GO:0019228))
Sema2b, chinmo, EcR, Khc-73, unc-104, wnd, PlexB (neuronal signal transduction (GO:0023041))
peb, Khc-73, PPO1, Adgf-A, Dop1R2 (neurotransmitter biosynthetic process (GO:0042136))
192347, Sema2b, CenG1A, twz, pHCl-1, TfAP-2, PlexB (neurotransmitter secretion (GO:0007269))
192347, SerT, Fife, MCU, cpx (neurotransmitter transport (GO:0006836))
